# lhx1

Organism: Homo sapiens
Source: Harmonizome dataset GeneRIF Biological Term Annotations
Set type: biological term
Association: gene-biological term associations from literature-supported statements describing functions of genes
Measurement: association by literature curation

LIM homeobox 1. This gene encodes a member of a large protein family which contains the LIM domain, a unique cysteine-rich zinc-binding domain. The encoded protein is a transcription factor important for the development of the renal and urogenital systems. This gene is a candidate for Mayer-Rokitansky-Kuster-Hauser syndrome, a disorder characterized by anomalies in the female genital tract. [provided by RefSeq, Dec 2010] (NCBI Entrez Gene Database, 3975)

Genes (5):
ERAS, CDK20, LHX1, LHX9, TBX6
